Set: Pericholangitis
Species: Homo sapiens
Database: Harmonizome dataset DISEASES Text-mining Gene-Disease Association Evidence Scores 2025
Set type: disease
Association: gene-disease associations from automated text-mining of biomedical literature
Measurement: association by text-mining

Genes (31):
ABCB4, ABCB11, SLC10A1, GPT, BNC1, CYP7A1, SLC10A2, KRT19, NR1H4, NR1I3, UPK1B, SPP1, NR1I2, LECT2, POM121C, GADL1, ABCC3, SLC51A, CCN6, CYP8B1, ALB, GPT2, REG3A, GPBAR1, CFC1,
CSAD, PKHD1, SLCO2B1, PPCS, CCN5, LRAT
